# polydactyly

Organism: Rattus norvegicus
Source: Rat Genome Database disease ontology annotations
Evidence codes: IAGP association of genotype and phenotype; ISO sequence orthology; ISS sequence or structural similarity

A physical disorder that is characterized by the presence of more than five fingers per hand or five toes per foot.

Genes annotated directly (45):
- Crebbp (CREB binding lysine acetyltransferase): ISO from ClinVar PMID:25741868
- Kif3a (kinesin family member 3a): ISO from CTD PMID:17698054
- Ccnd2 (cyclin D2): ISO from ClinVar PMID:25741868
- Wnt10b (Wnt family member 10B): ISO from ClinVar PMID:25741868
- Zbtb16 (zinc finger and BTB domain containing 16): IAGP PMID:19191224
- Tp63 (tumor protein p63): ISO from ClinVar PMID:16691622
- Dync2li1 (dynein cytoplasmic 2 light intermediate chain 1): ISO from ClinVar PMID:26077881
- Pten (phosphatase and tensin homolog): ISO from CTD PMID:17427195
- Prkaca (protein kinase cAMP-activated catalytic subunit alpha): ISO from ClinVar PMID:25741868
- Alx4 (ALX homeobox 4): ISO from CTD PMID:9847249
- Ift54 (intraflagellar transport 54): ISO from ClinVar PMID:25741868
- Ift80 (intraflagellar transport 80): ISO from CTD PMID:17468754
- Naa15 (N(alpha)-acetyltransferase 15, NatA auxiliary subunit): ISO from ClinVar PMID:25741868
- Chat (choline O-acetyltransferase): ISO from ClinVar PMID:25741868
- Ltbp1 (latent transforming growth factor beta binding protein 1): ISO from ClinVar PMID:25741868
- Cc2d2a (coiled-coil and C2 domain containing 2A): ISO from ClinVar PMID:19466712
- Brca2 (BRCA2, DNA repair associated): ISO from ClinVar PMID:20104584
- Zbtb16<Lx>: IAGP PMID:19191224
- Kmt2a (lysine methyltransferase 2A): ISO from ClinVar PMID:22795537
- Ift88 (intraflagellar transport 88): ISO from CTD PMID:12701101
- Rhoa (ras homolog family member A): ISO from ClinVar PMID:25741868
- Evc (EvC ciliary complex subunit 1): ISO from ClinVar PMID:25741868
- Kiaa0586 (KIAA0586 homolog): ISO from CTD PMID:15554946
- Hoxd13 (homeo box D13): ISO PMID:17266131; ISO from ClinVar PMID:22233338
- Rab23 (RAB23, member RAS oncogene family): ISO from ClinVar PMID:25741868
- Tubd1 (tubulin, delta 1): ISO from ClinVar PMID:25741868
- Setd5 (SET domain containing 5): ISO from ClinVar PMID:25741868
- Ift57 (intraflagellar transport 57): ISO from ClinVar PMID:25741868
- Mks1 (MKS transition zone complex subunit 1): ISO from ClinVar PMID:24886560
- Bbs2 (Bardet-Biedl syndrome 2): ISO from ClinVar PMID:11285252
- Cep290 (centrosomal protein 290): ISO from ClinVar PMID:16682970
- Tlk2 (tousled-like kinase 2): ISO from ClinVar PMID:25741868
- Cibar1 (CBY1 interacting BAR domain containing 1): ISS from MouseDO
- Depdc5 (DEP domain containing 5, GATOR1 subcomplex subunit): ISO from ClinVar PMID:25741868
- Smad6 (SMAD family member 6): ISO from ClinVar PMID:28492532
- Armc9 (armadillo repeat containing 9): ISO from ClinVar PMID:17576681
- Greb1l (GREB1 like retinoic acid receptor coactivator): ISO from ClinVar PMID:25741868
- Gba1 (glucosylceramidase beta 1): ISO from ClinVar PMID:10079102
- Wdr35 (WD repeat domain 35): ISO from ClinVar PMID:25741868
- Ercc2 (ERCC excision repair 2, TFIIH core complex helicase subunit): ISO from ClinVar PMID:25741868
- Shh (sonic hedgehog signaling molecule): ISO PMID:10021368; ISO PMID:14597572; ISO PMID:22903933
- Dync2h1 (dynein cytoplasmic 2 heavy chain 1): ISO from ClinVar PMID:19361615
- Mipol1 (mirror-image polydactyly 1): ISO from CTD PMID:11954550
- Tmem67 (transmembrane protein 67): ISO from ClinVar PMID:18414213
- Gli3 (GLI family zinc finger 3): ISO PMID:10051311; ISO PMID:14597572; ISO PMID:17266131; 3 more

Genes annotated directly: ISO from ClinVar (5):
Fam98c, Tmem17, Tbx1, Prps1, Etv2

Further genes annotated to more specific terms (82):
Hdac2, Dync1h1, Max, Ofd1, Kif24, Kif7, Kif1a, C2cd3, Hoxa13, Pik3r2, Tmem107, Cant1, Gli1, Flvcr1, Ttc21b, Scn1b, Axin2, Ift140, Ogt, Pomt2, Iqce, Mycn, Lbr, Akt3, Smarcad1,
Tmem218, Grk2, 4933427D14Rikl, Wnt7a, Efcab7, Ift74, Cilk1, Rpgrip1l, Mkks, Kiaa0825, Sltm, Lmbr1, Efnb1, Evc2, Dync2i1, Krtcap3, Hmgb1, Rab34, Bcl11a, Map3k20, Bag3, Lama1, Pde6d, Usp9x, Amer1,
Fbn2, Sos1, Sbds, Intu, Fgfr3, Hyls1, Cep120, Gatad2b, Nek1, Ift81, Rad51, Ift43, Pik3ca, Xylt1, Zeb2, Pkd2, Fbln1, Fuz, Erf, Dynlt2b, Ift172, Atrx, Ep300, Ift52, Fgf4,
Camk2b, Bbs12, Col2a1, Dync2i2, Gli2, Zic3, Wdr19

Identifier: DOID:1148
Synonyms: hyperdactyly; polydactylia; polydactylias; polydactylies; polydactylism
Parent terms: is a physical disorder; is a Congenital Limb Deformities
Child terms with annotated genes: asphyxiating thoracic dystrophy (44); hydrolethalus syndrome (2); Desbuquois dysplasia (2); Meckel syndrome 4 (2); Meckel syndrome 13 (1); Culler-Jones syndrome (1); holoprosencephaly 9 (5); McKusick-Kaufman syndrome (1); hypoplastic or aplastic tibia with polydactyly (2); syndactyly type 4 (2); CHITAYAT SYNDROME (1); Synpolydactyly 2 (1); Megalencephaly-Polymicrogyria-Polydactyly-Hydrocephalus Syndrome (5); Postaxial Polydactyly (29); Preaxial Polydactyly (13); Brachyphalangy, Polydactyly, and Tibial Aplasia/Hypoplasia (1); Santos Syndrome (1); Crossed Polydactyly, Type I (1); Split-Foot Malformation with Mesoaxial Polydactyly (1); Pallister-Hall syndrome (2)
